Anaplasma marginale str. Illinois: curated Gene Ontology annotations
Source: UniProt-GOA
Evidence codes: EXP inferred from experiment; IDA direct assay

actin filament binding (molecular function, GO:0051015)
- aaaP (Appendage-associated protein): enables, IDA PMID:15557651

extracellular region (cellular component, GO:0005576)
- aaaP: located in, EXP PMID:15557651

symbiont-containing vacuole (cellular component, GO:0020003)
- aaaP: located in, IDA PMID:15557651

biological process involved in interaction with host (biological process, GO:0051701)
- aaaP: involved in, IDA PMID:15557651
